# triacylglycerol lipase activity

Organism: Canis lupus familiaris
Source: Gene Ontology annotations
Aspect: molecular function
Evidence codes: IBA biological aspect of ancestor; IDA direct assay; IEA electronic annotation

Catalysis of the reaction: a triacylglycerol + H2O = a diacylglycerol + a fatty acid + H+.

Genes annotated directly (3):
- LIPF (lipase F, gastric type): enables, IDA PMID:11689574; IDA PMID:1568562; IDA PMID:1935982; IEA; 1 more
- LIPE (lipase E, hormone sensitive type): enables, IBA; IEA
- DDHD2 (DDHD domain containing 2): enables, IBA; IEA

Genes annotated directly: enables, IEA; IBA (4):
- PNPLA5 (patatin like phospholipase domain containing 5)
- PNPLA2 (patatin like phospholipase domain containing 2)
- DAGLB (diacylglycerol lipase beta)
- PNPLA3 (patatin like phospholipase domain containing 3)

Genes annotated directly: enables, IEA (11):
- LIPG (lipase G, endothelial type)
- LIPN (lipase family member N)
- LIPK (lipase family member K)
- PNPLA4 (patatin like phospholipase domain containing 4)
- PNPLA1 (patatin like phospholipase domain containing 1)
- LIPA (lipase A, lysosomal acid type)
- LIPC (lipase C, hepatic type)
- PNLIPRP3 (pancreatic lipase related protein 3)
- LIPJ (lipase family member J)
- PLB1 (phospholipase B1)
- LIPM (lipase family member M)

Further genes annotated to more specific terms (2):
- DAGLA (diacylglycerol lipase alpha)
- LPL (lipoprotein lipase)

Identifier: GO:0004806
Synonyms: TAG activity; triglyceride lipase activity
Parent terms: is a lipase activity; is a carboxylic ester hydrolase activity
Child terms with annotated genes: lipoprotein lipase activity (5)
